On bcs, Retina
Macaca fascicularis, singleCellBase

Subtypes: IMB; DB4; DB5; DB6; GB; BB; RB
Papers: Molecular Classification and Comparative Taxonomics of Foveal and Peripheral Cells in Primate Retina
Tissue: Retina

Markers, PMID 30712875 (2):
KC1 RELN

Markers, PMID 30712875 (10):
CNTFR, GADD45G, HNRNPU, LMO4, LOC102135846, LOC102142596, PRKCA, SC1, SCN1B, TTR

Markers, PMID 30712875 (3):
- PRKCA (protein kinase C alpha)
- QPCT (glutaminyl-peptide cyclotransferase)
- VTN (vitronectin)

Markers, PMID 30712875 (9):
- anti-CD15 peptide
- CALB1 (calbindin 1)
- DNER (delta/notch like EGF repeat containing)
- FXYD6 (FXYD domain containing ion transport regulator 6)
- LHX3_p
- LOC102142596 (calcium-binding protein 5)
- RPH3A (rabphilin 3A)
- SCGN (secretagogin, EF-hand calcium binding protein)
- SLC10A4 (solute carrier family 10 member 4)

Markers, PMID 30712875 (1):
FGF7

Markers, PMID 30712875 (6):
CST3, DOP1B, LOC101925321, NPTX1, NSG1, PCDH11X

Markers, PMID 30712875 (4):
- CA8 (carbonic anhydrase 8 (inactive))
- LOC102142596 (calcium-binding protein 5)
- TSHB (thyroid stimulating hormone subunit beta)
- PRKCA (protein kinase C alpha)
